activation of meiosis
Rattus norvegicus, Gene Ontology annotations

Any process that starts the inactive process of meiosis.

Identifier: GO:0090427
Parent terms: is a positive regulation of meiotic nuclear division
Child terms with annotated genes: activation of meiosis involved in egg activation (3)
Aspect: biological process
Evidence codes: IBA biological aspect of ancestor; IEA electronic annotation; ISO sequence orthology

Genes annotated directly (4):
- Meiosin (meiosis initiator): involved in, ISO
- Msx1 (msh homeobox 1): acts upstream of or within, ISO | involved in, IEA
- Stra8 (stimulated by retinoic acid 8): involved in, IBA; IEA; ISO
- Msx2 (msh homeobox 2): acts upstream of or within, ISO

Further genes annotated to more specific terms (3):
- Plcb1 (phospholipase C beta 1)
- Npr2 (natriuretic peptide receptor 2)
- Camk2b (calcium/calmodulin-dependent protein kinase II beta)
